Organism: Mus musculus
Source: Rat Genome Database disease ontology annotations
Evidence codes: IAGP association of genotype and phenotype; IDA direct assay; IEP expression pattern; IMP mutant phenotype; ISO sequence orthology

Genes annotated directly (132):
- Adcyap1 (adenylate cyclase activating polypeptide 1): susceptibility, ISO PMID:20554694
- Adh1: ISO from OMIM; ISO from ClinVar PMID:25741868; ISO PMID:27151647
- Adh4: ISO PMID:20077761
- Adra2a (adrenergic receptor, alpha 2a): ISO PMID:26121187 | susceptibility, ISO PMID:21070505
- Ago1 (argonaute RISC catalytic subunit 1): susceptibility, ISO PMID:25495208
- Ago2 (argonaute RISC catalytic subunit 2): susceptibility, ISO PMID:25495208
- Ahr (aryl-hydrocarbon receptor): ISO PMID:34454169
- Akr1c18 (aldo-keto reductase family 1, member C18): ISO PMID:21323680
- Akt1 (Akt serine/threonine kinase 1): treatment, ISO PMID:25400560; ISO PMID:25813713; ISO PMID:26168897
- Aldh2 (aldehyde dehydrogenase 2, mitochondrial): ISO PMID:16679777; ISO PMID:20077761
- Alk (anaplastic lymphoma kinase): ISO PMID:21703634
- Angpt1 (angiopoietin 1): ISO PMID:27151647
- Ankk1 (ankyrin repeat and kinase domain containing 1): susceptibility, ISO PMID:23443985; ISO PMID:28574012
- App (amyloid beta precursor protein): ISO PMID:24595328
- Ar (androgen receptor): ISO PMID:24271034 | severity, ISO PMID:19231085
- Arrb2 (arrestin, beta 2): ISO PMID:34919270
- Avp (arginine vasopressin): ISO PMID:15608610; ISO PMID:7106059; ISO PMID:9622448
- Avpr1b (arginine vasopressin receptor 1B): ISO PMID:21309953
- Bdnf (brain derived neurotrophic factor): disease progression, ISO PMID:19170664 | sexual dimorphism, IEP PMID:37303582 | treatment, ISO PMID:32579730; ISO PMID:34453945
- Bmal1 (basic helix-loop-helix ARNT like 1): susceptibility, ISO PMID:20554694
- Bmal2 (basic helix-loop-helix ARNT like 2): susceptibility, ISO PMID:20554694
- Bptf (bromodomain PHD finger transcription factor): ISO PMID:27151647
- Cacna1c (calcium channel, voltage-dependent, L type, alpha 1C subunit): ISO PMID:25556199; ISO PMID:27905406
- Calm1 (calmodulin 1): ISO PMID:11072096
- Calm2 (calmodulin 2): ISO PMID:11072096
- Calm3 (calmodulin 3): ISO PMID:11072096
- Camk4 (calcium/calmodulin-dependent protein kinase IV): susceptibility, ISO PMID:28734942
- Cartpt (CART prepropeptide): susceptibility, ISO PMID:15234472; ISO PMID:20362026
- Cck (cholecystokinin): susceptibility, ISO PMID:9622381
- Ccser1 (coiled-coil serine rich 1): susceptibility, ISO PMID:28990359
- Cdk20 (cyclin dependent kinase 20): susceptibility, ISO PMID:18438686
- Ces1d (carboxylesterase 1D): ISO PMID:8730217
- Chat (choline O-acetyltransferase): IDA PMID:8436061
- Chrna3 (cholinergic receptor, nicotinic, alpha polypeptide 3): susceptibility, ISO PMID:24057674
- Chrnb3 (cholinergic receptor, nicotinic, beta polypeptide 3): susceptibility, ISO PMID:24057674
- Clock (clock circadian regulator): exacerbates, IMP PMID:23722243
- Cnr1 (cannabinoid receptor 1): ISO PMID:34965406
- Comt (catechol-O-methyltransferase): disease progression, ISO PMID:16984965 | onset, ISO PMID:10698363; ISO PMID:11244495; ISO PMID:25035107 | sexual dimorphism, ISO PMID:20860878 | susceptibility, ISO PMID:16499480; ISO PMID:16648777; ISO PMID:20517217; 4 more
- Cpe (carboxypeptidase E): ISO PMID:20201924; ISO PMID:27151647
- Creb1 (cAMP responsive element binding protein 1): IDA PMID:21951632; ISO PMID:19324071; ISO PMID:24704376; 1 more | treatment, ISO PMID:32579730; ISO PMID:34453945
- Crh (corticotropin releasing hormone): ISO PMID:22153590
- Cyp2c65 (cytochrome P450, family 2, subfamily c, polypeptide 65): ISO PMID:25504503
- Cyp2d22 (cytochrome P450, family 2, subfamily d, polypeptide 22): ISO PMID:12354285
- Cyp2e1 (cytochrome P450, family 2, subfamily e, polypeptide 1): ISO PMID:9927612
- Dagla (diacylglycerol lipase, alpha): ISO PMID:34965406
- Dbi (diazepam binding inhibitor): susceptibility, ISO PMID:18240651; ISO PMID:24818357
- Dgcr8 (DGCR8, microprocessor complex subunit): susceptibility, ISO PMID:25495208
- Drd1 (dopamine receptor D1): ISO PMID:17360123
- Drd2 (dopamine receptor D2): ISO PMID:29205397 | onset, ISO PMID:23238469 | susceptibility, ISO PMID:36825486
- Fkbp5 (FK506 binding protein 5): IMP PMID:27527158; ISO PMID:27709495 | susceptibility, ISO PMID:27527158; ISO PMID:27709495
- Fmn1 (formin 1): ISO PMID:27151647
- Fos (Fos proto-oncogene, AP-1 transcription factor subunit): ISO PMID:14574439; ISO PMID:17360123 | treatment, ISO PMID:17723286; ISO PMID:29926762
- Fosb (Fos B proto-oncogene, AP-1 transcription factor subunit): ISO PMID:19324071; ISO PMID:33662520 | treatment, ISO PMID:20626732
- Fyn (Fyn proto-oncogene, Src family tyrosine kinase): severity, ISO PMID:14675807 | susceptibility, ISO PMID:18849153
- Gabbr1 (gamma-aminobutyric acid type B receptor subunit 1): ISO PMID:22253714 | susceptibility, ISO PMID:10412185; ISO PMID:25191505; ISO PMID:26727527 | treatment, IMP PMID:36095322; ISO PMID:29968397; ISO PMID:36095322
- Gabbr2 (gamma-aminobutyric acid type B receptor subunit 2): ISO PMID:22253714
- Gabra2 (gamma-aminobutyric acid type A receptor subunit alpha 2): ISO from ClinVar PMID:25741868 | susceptibility, ISO from OMIM
- Gabrb3 (GABRB3, gamma-aminobutyric acid type A receptor subunit beta 3): susceptibility, ISO PMID:14745296
- Gabrd (gamma-aminobutyric acid (GABA) A receptor, subunit delta): sexual dimorphism, ISO PMID:34965406
- Gabrg2 (gamma-aminobutyric acid type A receptor, subunit gamma 2): ISO PMID:15630072; ISO PMID:22253714
- Gad1 (glutamate decarboxylase 1): onset, ISO PMID:19111404 | susceptibility, ISO PMID:17067345
- Gad2 (glutamic acid decarboxylase 2): susceptibility, ISO PMID:17034009
- Gdnf (glial cell line derived neurotrophic factor): ISO PMID:20553781; ISO PMID:24801661 | treatment, ISO PMID:15659598; ISO PMID:19232578
- Gemin4 (gem nuclear organelle associated protein 4): susceptibility, ISO PMID:25495208
- Ggt1 (gamma-glutamyltransferase 1): ISO PMID:6113606
- Gphn (gephyrin): sexual dimorphism, ISO PMID:34965406
- Gpsm1 (G-protein signalling modulator 1 (AGS3-like, C. elegans)): ameliorates, ISO PMID:18719114
- Gria1 (glutamate receptor, ionotropic, AMPA1 (alpha 1)): ameliorates, IMP PMID:33955100
- Grin2a (glutamate receptor, ionotropic, NMDA2A (epsilon 1)): ameliorates, IMP PMID:29953905; IMP PMID:33052417 | susceptibility, ISO PMID:21507155
- Grm5 (glutamate receptor, metabotropic 5): ameliorates, ISO PMID:22296815
- Grm8 (glutamate receptor, metabotropic 8): susceptibility, ISO PMID:25978827
- Gstt1 (glutathione S-transferase, theta 1): ISO PMID:29582627
- Hmgb1 (high mobility group box 1): ISO PMID:23206318
- Htr1a (5-hydroxytryptamine (serotonin) receptor 1A): ISO PMID:19060480; ISO PMID:22176604; ISO PMID:23216389
- Htr1b (5-hydroxytryptamine (serotonin) receptor 1B): onset, ISO PMID:21172311; ISO PMID:21906503 | sexual dimorphism, ISO PMID:11104852 | susceptibility, ISO PMID:12022963; ISO PMID:22005095
- Htr2a (5-hydroxytryptamine (serotonin) receptor 2A): ISO PMID:15080502; ISO PMID:19060480; ISO PMID:21930285 | disease progression, ISO PMID:23321485 | treatment, ISO PMID:8822536
- Htr3a (5-hydroxytryptamine (serotonin) receptor 3A): ISO PMID:24590108; ISO PMID:25722691 | exacerbates, ISO PMID:27144979 | susceptibility, ISO PMID:23757001 | treatment, ISO PMID:23897038
- Il1rn (interleukin 1 receptor antagonist): ISO PMID:14634483
- Kcnb2 (potassium voltage gated channel, Shab-related subfamily, member 2): ISO PMID:27151647
- Lep (leptin): IDA PMID:29912265; IEP PMID:29912265; ISO PMID:30650427 | severity, ISO PMID:19884906
- Mapk1 (mitogen-activated protein kinase 1): treatment, ISO PMID:34453945
- Mapk3 (mitogen-activated protein kinase 3): treatment, ISO PMID:34453945
- Mapt (microtubule-associated protein tau): ISO PMID:24595328
- Mc4r (melanocortin 4 receptor): treatment, ISO PMID:24635847
- Mgll (monoglyceride lipase): ISO PMID:34965406
- Ncam1 (neural cell adhesion molecule 1): susceptibility, ISO PMID:17761687
- Ngf (nerve growth factor): ISO PMID:16737466; ISO PMID:17434673; ISO PMID:8733743
- Ngfr (nerve growth factor receptor (TNFR superfamily, member 16)): ISO PMID:7609866
- Nkain2 (Na+/K+ transporting ATPase interacting 2): susceptibility, ISO PMID:21445666
- Npy (neuropeptide Y): susceptibility, ISO PMID:20554694
- Npy2r (neuropeptide Y receptor Y2): ISO PMID:18828811
- Nr3c1 (nuclear receptor subfamily 3, group C, member 1): treatment, ISO PMID:25886852; ISO PMID:26121746
- Nr3c2 (nuclear receptor subfamily 3, group C, member 2): ISO PMID:28461696
- Nrm (nurim (nuclear envelope membrane protein)): ISO PMID:27151647
- Nrxn3 (neurexin III): susceptibility, ISO PMID:17804423
- Ntrk2 (neurotrophic tyrosine kinase, receptor, type 2): ISO PMID:17200667 | onset, ISO PMID:28512340
- Ntsr1 (neurotensin receptor 1): susceptibility, ISO PMID:23743782
- Nucb2 (nucleobindin 2): ISO PMID:37031608
- Oprd1 (opioid receptor, delta 1): ISO PMID:17622222
- Oprk1 (opioid receptor, kappa 1): ISO PMID:16924269; ISO PMID:17622222; ISO PMID:21507157; 1 more
- Oprl1 (opioid receptor-like 1): ISO PMID:24169802 | ameliorates, ISO PMID:27562376
- Oprm1 (opioid receptor, mu 1): ISO PMID:16679777 | sexual dimorphism, ISO PMID:20077761 | treatment, ISO PMID:18250251; ISO PMID:20077761; ISO PMID:30748046
- Oxtr (oxytocin receptor): ameliorates, IMP PMID:27306084 | susceptibility, ISO PMID:37520225 | treatment, ISO PMID:25449413; ISO PMID:28150062
- Pde4b (phosphodiesterase 4B, cAMP specific): susceptibility, ISO PMID:18438686
- Pdyn (prodynorphin): ISO PMID:16924269; ISO PMID:21507157; ISO PMID:21521424; 4 more | disease progression, ISO PMID:26502829
- Per2 (period circadian clock 2): ISO PMID:30597578; ISO PMID:31329297
- Pknox2 (Pbx/knotted 1 homeobox 2): ISO PMID:27151647
- Pkp2 (plakophilin 2): IEP PMID:28714806
- Pnoc (prepronociceptin): ISO PMID:16788074; ISO PMID:21223310; ISO PMID:21507157; 1 more
- Pomc (pro-opiomelanocortin-alpha): ISO PMID:11981131; ISO PMID:14634483; ISO PMID:20191296; 5 more
- Prl (prolactin): treatment, ISO PMID:11418230
- Rela (Rela proto-oncogene, NFKB subunit): treatment, ISO PMID:25400560
- Rgs4 (regulator of G-protein signaling 4): susceptibility, ISO PMID:20430014
- Rgs6 (regulator of G-protein signaling 6): ISO PMID:27151647
- Sigmar1 (sigma non-opioid intracellular receptor 1): ISO PMID:29205397 | susceptibility, ISO PMID:14706429
- Slc1a2 (solute carrier family 1 (glial high affinity glutamate transporter), member 2): ISO PMID:29753887; ISO PMID:33075417 | treatment, ISO PMID:23518814; ISO PMID:23893122; ISO PMID:24535561; 9 more
- Slc29a1 (solute carrier family 29 (nucleoside transporters), member 1): IAGP from MouseDO | treatment, ISO PMID:23893122
- Slc2a1 (solute carrier family 2 (facilitated glucose transporter), member 1): treatment, ISO PMID:21422004
- Slc6a1 (solute carrier family 6 (neurotransmitter transporter, GABA), member 1): susceptibility, ISO PMID:26727527
- Slc6a2 (solute carrier family 6 (neurotransmitter transporter, noradrenalin), member 2): susceptibility, ISO PMID:21070505
- Slc6a4 (solute carrier family 6 (neurotransmitter transporter, serotonin), member 4): disease progression, ISO PMID:18552399
- Slc7a11 (solute carrier family 7 (cationic amino acid transporter, y+ system), member 11): ISO PMID:29753887 | treatment, ISO PMID:24535561; ISO PMID:27199635; ISO PMID:27993695; 1 more
- Srd5a1 (steroid 5 alpha-reductase 1): ISO PMID:21323680
- Tacr3 (tachykinin receptor 3): susceptibility, ISO PMID:18422838
- Tas2r118 (taste receptor, type 2, member 118): ISO from ClinVar PMID:25741868 | susceptibility, ISO from OMIM
- Tbx19 (T-box 19): susceptibility, ISO PMID:18438686
- Tlr2 (toll-like receptor 2): ISO PMID:23206318
- Tlr3 (toll-like receptor 3): ISO PMID:23206318
- Tlr4 (toll-like receptor 4): ISO PMID:23206318
- Tph2 (tryptophan hydroxylase 2): ISO PMID:26232682
- Ttc12 (tetratricopeptide repeat domain 12): susceptibility, ISO PMID:17761687
- Vwf (Von Willebrand factor): ISO PMID:16269920; ISO PMID:23981442

Shown not to apply (9):
- Dbi : no association, ISO PMID:21226341
- Drd4 (dopamine receptor D4): no association, ISO PMID:9342196
- Htr1b : no association, ISO PMID:11827742
- Htr2a : no association, ISO PMID:19328219
- Oprk1 : no association, ISO PMID:24035285
- Oprm1 : no association, ISO PMID:11424981; ISO PMID:17374034; ISO PMID:24035285; 1 more
- Pdyn : no association, ISO PMID:24035285
- Pomc : no association, ISO PMID:24035285
- Tph2 : no association, ISO PMID:17251907; ISO PMID:18405071

Disease: alcohol dependence
A substance dependence that is characterized by tolerance, withdrawal symptoms, increasing use, persistent desire to decrease consumption, time spent obtaining or recovering from alcohol caused by a physical and psychological dependence on alcohol.
Identifier: DOID:0050741
Synonyms: alcohol addiction; alcoholism
Parent terms: is a Alcohol-Related Disorders; is a substance dependence
